Organism: Homo sapiens
Source: CellMarker 2.0
Tissue: Ascitic fluid
Condition: Ovarian Cancer

Marker genes (2):
- CD44 (CD44 molecule (IN blood group)): experiment (PMID 32054838)
- ENG (endoglin): experiment (PMID 32054838)

Cell type: Stromal cell, Ascitic fluid, Ovarian Cancer
Cell Ontology: CL:0000499
Papers: A living biobank of ovarian cancer ex vivo models reveals profound mitotic heterogeneity. Nature communications 2020 (PMID 32054838)
